regulation of multicellular organismal development
Caenorhabditis elegans, Gene Ontology annotations

Any process that modulates the frequency, rate or extent of multicellular organismal development.

Identifier: GO:2000026
Parent terms: is a regulation of developmental process; is a regulation of multicellular organismal process
Regulates: regulates multicellular organism development
Child terms with annotated genes: regulation of epithelial cell differentiation (4); regulation of embryonic development (30); regulation of post-embryonic development (109); regulation of nervous system development (63); regulation of hemopoiesis (1); regulation of epithelial tube formation (1); regulation of female gonad development (2)
Aspect: biological process
Evidence codes: IEA electronic annotation

Genes annotated directly (3):
- blmp-1 (B lymphocyte-induced maturation protein 1 homolog): involved in, IEA
- src-1 (Tyrosine protein-kinase src-1): involved in, IEA
- zag-1 (Zinc finger E-box-binding homeobox protein zag-1): involved in, IEA

Further genes annotated to more specific terms (193):
aak-2, aex-5, apr-1, ark-1, atx-2, bckd-1B, bli-4, C17G10.13, casy-1, cdk-11.1, cdk-11.2, cdk-5, cebp-1, chd-3, che-3, chs-2, clec-38, clr-1, cnd-1, crh-2, cyy-1, daf-1, daf-10, daf-11, daf-12,
daf-14, daf-16, daf-18, daf-2, daf-22, daf-25, daf-28, daf-3, daf-37, daf-38, daf-4, daf-5, daf-6, daf-7, daf-8, dbt-1, ddi-1, dhs-28, dlk-1, dma-1, dpl-1, dpy-22, dpy-23, drag-1, efa-6,
efl-1, egl-21, egl-3, egl-4, elt-2, epg-8, ets-4, ets-6, F19F10.11, fbxl-1, frk-1, fsn-1, gcy-12, gei-4, gen-1, gld-1, glo-4, gon-1, gon-14, grdn-1, hda-1, hlh-14, hlh-25, hlh-26, hlh-27,
hmg-3, hmg-4, hpl-1, hpl-2, hsf-1, ima-3, imp-2, ins-18, ins-2, ins-3, ins-35, ins-39, ins-4, ins-6, ivph-3, kpc-1, laf-1, let-418, let-653, lin-13, lin-14, lin-15A, lin-15B, lin-22, lin-29,
lin-32, lin-35, lin-37, lin-38, lin-41, lin-42, lin-44, lin-52, lin-53, lin-54, lin-8, lin-9, mac-1, mak-2, mek-1, met-1, met-2, mgrn-1, mig-32, mkk-4, mlk-1, mls-2, mnr-1, mus-81, nfm-1,
ngn-1, nmy-1, nmy-2, odr-1, oma-1, oma-2, osm-3, pac-1, par-4, pash-1, pdi-3, plx-2, pmk-3, png-1, ppm-2, pqm-1, prmt-1, pry-1, puf-5, rad-54.L2, rba-1, ref-1, rig-6, rmh-1, rmif-2,
rpm-1, rund-1, sdz-19, sem-2, sem-5, sep-1, sft-4, sig-7, sli-1, slt-1, slx-1, spat-3, spt-16, sra-13, strm-1, swsn-1, tam-1, tpst-1, tra-4, trr-1, tsp-12, tsp-14, ttx-3, tub-1, ubh-1,
uggt-1, uggt-2, unc-10, unc-104, unc-116, unc-119, unc-40, unc-5, unc-53, unc-6, vab-3, vbh-1, vhp-1, wrm-1, xpf-1, Y32B12B.4, ZK353.9, ZK662.5
